# regulation of neuron projection development

Organism: Macaca mulatta
Source: Gene Ontology annotations
Aspect: biological process
Evidence codes: IBA biological aspect of ancestor; IEA electronic annotation

Any process that modulates the rate, frequency or extent of neuron projection development. Neuron projection development is the process whose specific outcome is the progression of a neuron projection over time, from its formation to the mature structure. A neuron projection is any process extending from a neural cell, such as axons or dendrites (collectively called neurites).

Genes annotated directly (8):
- ACAP3 (ArfGAP with coiled-coil, ankyrin repeat and PH domains 3): involved in, IBA
- CAMK1D (calcium/calmodulin dependent protein kinase ID): involved in, IEA; IBA
- CAMK2G (calcium/calmodulin dependent protein kinase II gamma): involved in, IBA; IEA
- FRMD7 (FERM domain containing 7): involved in, IBA; IEA
- KIF26A (kinesin family member 26A): involved in, IBA; IEA
- NDEL1 (nudE neurodevelopment protein 1 like 1): involved in, IEA; IBA
- TBR1 (T-box brain transcription factor 1): involved in, IBA
- ZNF365 (zinc finger protein 365): involved in, IBA

Genes annotated directly: involved in, IEA (17):
- BRSK1 (BR serine/threonine kinase 1)
- CAMK1 (calcium/calmodulin dependent protein kinase I)
- RAPGEF2 (Rap guanine nucleotide exchange factor 2)
- ZNF804A (zinc finger protein 804A)
- AKT1 (AKT serine/threonine kinase 1)
- SNAP25 (synaptosome associated protein 25)
- PLXNB2 (plexin B2)
- SFRP1 (secreted frizzled related protein 1)
- FBXO7 (F-box protein 7)
- NTNG2 (netrin G2)
- PSEN1 (presenilin 1)
- ARF6 (ADP ribosylation factor 6)
- CCDC88A (coiled-coil domain containing 88A)
- SFRP2 (secreted frizzled related protein 2)
- NTNG1 (netrin G1)
- MARK1 (microtubule affinity regulating kinase 1)
- CTNNA2 (catenin alpha 2)

Further genes annotated to more specific terms (180):
ABL2 ALK ALKAL1 ALKAL2 ANKRD27 APBB1 APOE ARHGAP32 ARHGAP33 ARHGAP35 ARHGAP44 ATOH7 ATP1B2 ATP8A2 AVIL BAG5 BCL11A BDNF BMP5 BMP7 BMPR2 CAMSAP2 CAPRIN1 CAPRIN2 CBFA2T2
CDC50A CDH2 CDK5 CDK5R1 CHN1 CHODL CIB1 COBL CRMP1 CSMD3 CUL7 CUX2 DAB2IP DBN1 DGKG DIP2B DPYSL3 DPYSL5 DRAXIN DSCAM EFHC2 EFNA1 EFNB2 EFNB3 EP300
EPHA3 EPHA4 EPHA7 EPHB3 FBXW8 FES FUT9 GAK GFI1 GOLGA4 GORASP1 GPRASP3 GRN HECW1 HECW2 INPP5F ISLR ISLR2 ITGA6 ITM2C JUP KANK1 KCTD12 KHDC3L KIAA0319
KIF13B KIF21A KREMEN1 LRP4 LRRC4C LRRC7 LRRK2 LTK LYN LZTS1 LZTS3 MAP2 MAP3K13 MAP6 MARK2 MDK MEGF8 METRN MT3 MYLIP NCKIPSD NDNF NEDD4 NEDD4L NEU4
NGEF NLGN1 NOVA2 NTRK1 NTRK2 OBSL1 PACSIN1 PAFAH1B1 PAK1 PAK2 PLA2G3 PLPPR5 PLXNB1 PLXNC1 PLXND1 POU4F2 PPFIA2 PRKCI PRKD1 PTK2B PTK6 PTK7 PTN PTPRS RAB17
RAB21 RAP2A RAPGEF1 RELN RET RETREG3 RIT2 ROBO1 ROBO2 ROBO3 RTCA RTN4 RTN4R RTN4RL1 RTN4RL2 SARM1 SCARF1 SEMA3A SEMA3G SEMA4D SEMA7A SETX SEZ6 SHANK3 SHOX2
SIPA1L1 SLIT2 SNAPIN SPOCK1 SRCIN1 SS18L1 STK24 STMN2 STMN3 STYXL1 TANC2 THY1 TIAM1 TIAM2 TLR9 TNIK TNN TOX TRPV2 TSKU TUBB2B ULK1 ULK2 VEGFA VIM
WNT3A WNT5A YTHDF1 ZFYVE27 ZNF296

Identifier: GO:0010975
Parent terms: is a regulation of plasma membrane bounded cell projection organization
Regulates: regulates neuron projection development
Child terms with annotated genes: positive regulation of neuron projection development (69); negative regulation of neuron projection development (48); regulation of axonogenesis (56); regulation of dendrite development (45); regulation of dendritic spine morphogenesis (23); regulation of neuron projection regeneration (11); regulation of axon guidance (7)
